# factor X deficiency

Organism: Rattus norvegicus
Source: Alliance of Genome Resources disease annotations
Evidence codes: IEA electronic annotation

A blood coagulation disease that is characterized by the partial or complete absence of factor X activity in the blood.

Associated genes (1):
- F10 (coagulation factor X): implicated via orthology, IEA based on F10 (Hsa)

Identifier: DOID:2222
Synonyms: congenital factor X deficiency; congenital Stuart factor deficiency; F10 deficiency; F10-related disorder; factor X deficiencies; Stuart-Prower deficiency
Parent terms: is a autosomal recessive disease; is a hemorrhagic disease; is a Inherited Blood Coagulation Disease; is a Coagulation Protein Disorders
